# AT2G28810 (part 4 of 6)

Organism: Arabidopsis thaliana
Source: AGRIS AtRegNet

DAP-seq targets, PMID 27203113, continued:
PGK1, AT1G42450, AT3G46470, AT3G48980, THA1, AT3G06450, AT3G56230, AT5G28940, FT, AT5G18230, AT1G31530, AT4G17670, SRF5, WRKY39, AT5G54400, APO4, AT5G28830, AT1G35663, AT3G62529, AT4G15080, AT2G12470, AT3G06130, AT3G55430, RHS13, AT5G64552,
AT5G67040, AT3G30640, AT3G59040, AT5G25970, HIT3, ILR3, AT3G42990, CWINV2, ATBRXL2, HO4, EMB2279, AT3G26020, AT3G06070, AT5G52270, AT1G34680, PRMT4A, AT1G77525, FPF1, AT4G36850, AT4G38350, LCR12, AT1G54095, LOL2, HPT1, AT2G14830,
AT1G18460, AT5G54920, AT4G28830, AT1G62422, AT1G43667, GPAT9, ADK2, AT3G44000, AT5G65000, AT4G19925, CAM4, AT2G27520, EXPB4, AT3G32160, AT4G06752, AT5G35965, AT1G51830, emb2184, AT5G06570, NP1, AT3G59670, AT4G01090, AT2G04290, J20, AT1G35210,
CYP83B1, AT2G19240, AT1G55210, PIR121, ERF9, AT1G31072, LBD39, AT1G62250, AT3G21620, RHA1A, AT1G31245, AT2G11870, RRP41, AT1G07650, AT1G62290, APRL6, ABO5, AT5G54780, PGL4, AT4G18900, CYP79B3, NERD, AT5G64230, AT1G63200, ACYB-2,
AFH1, AT1G47770, TOZ, AT1G13750, MAPKKK7, AGP10, AT5G24570, AT1G60610, AT5G57330, MIR852, AT3G33530, AT5G23390, PP2A-2, AT1G04300, AT1G68920, AT5G16740, ABCC5, TET5, AT2G04050, RBL6, AT3G14410, XTH20, CLE25, AT3G46630, AT5G46500,
AT3G04920, FMO, UBP1, AT2G02600, RVE1, AT4G11040, KUF1, ECT11, AT1G63720, AT2G39670, UMAMIT30, AMY1, AT5G40316, ABCG3, AT3G44235, AT4G07970, ABCF1, GH3.17, AT1G48530, GLR2.6, AT5G01230, AT5G52580, CPL3, ARPC4, SCPL51,
VAMP721, AT3G25200, AT5G54090, AT1G08220, AT4G29550, ABO3, AT3G11500, AT4G16235, PRP1, AT1G22720, AT1G72700, AT1G35350, AT1G63040, LINC3, CYP5, AT3G43710, ABI2, ANL2, GGPS6, AT3G29050, AT3G20010, AT5G28644, AT3G44755, AT1G73920, BGLU29,
AT5G64190, BGLU22, AT5G55800, AT4G15730, AT3G48830, AT2G38970, LOJ, ALB3, AT1G36360, AT1G06710, AT5G02760, AT4G06477, AT3G06280, OTP81, JAZ11, AT2G43700, HAI1, CSLA01, MGT7, AT1G05430, AT3G04600, AT1G08590, GAS41, AT1G26680, AT5G39995,
AT5G01660, AT5G62910, AT1G43300, AT3G24670, AT1G68400, GBF2, AT4G21140, AT2G04047, PYL13, AT1G34250, AT5G63930, STM, AT2G26110, AT3G50505, AT3G22530, AT2G07070, STP4, AT3G12430, EXPA10, PSK4, KCS13, CYP71B32, MLO14, AT3G06830, AT3G03776,
AT2G39960, GSH1, ATCHR12, AT3G59110, AT4G39420, AT2G01372, AT5G62460, AT5G24070, PMAT2, AT3G19500, AT5G45276, AT1G21780, AT2G13150, CYP706A6, RLP1, AT3G22490, RAS1, AT1G69252, AT3G43640, MORF9, AT1G71000, AT4G04390, RIE1, AT3G59180, SOL1,
AT1G75600, AT3G51290, AT1G16640, AT3G14395, AT4G11375, AT2G26490, AT4G22760, AT5G03705, ILP1, AT5G16230, AT5G46820, AT5G61490, AT4G07583, ERF13, AT1G55365, CYP71B12, AT1G30430, AT4G15430, AT4G34588, AT2G34585, AT2G36180, NHL12, CRLK2, AT1G61065, AT2G45220,
AT2G24230, UGT72B3, AT2G40081, BG5, PLT1, RR19, ECA4, ASL5, AT5G36200, AT1G70630, NCLPP7, AT3G29265, AT1G10455, MLO13, CASP5, ENODL20, CH1, AT1G65710, RR3, AT2G28085, AT1G21000, AT4G11320, AT1G66610, CER10, GAMT2,
ABCB25, AT2G19150, AT1G51770, scpl28, AT1G55950, AT2G16270, AT3G47250, AT3G03510, AT5G23908, AT4G14226, AT1G64180, H2AXA, AT1G67800, AT3G07010, AT3G21295, RALFL8, AT3G51940, AT5G31804, ARF4, CYS1, AT2G28130, AT1G03982, GDU1, AT1G49900, AT1G59710,
AT3G53690, AT3G14517, AT4G08056, AT5G11960, AT4G10190, AT4G24310, AT1G65352, NRPB4, AT1G19680, AT1G03580, AT3G47910, CM3, SQE6, AT5G45200, AT2G14835, AT1G48625, AT2G34620, HEXO3, GSTL1, A/N-InvB, HY5, AT3G20610, AT3G49820, GUS3, APK1A,
PSL4, AT5G18540, UGT84A2, AT3G44220, AT1G35143, DMT2, AT3G15800, RABA2D, ZR3, AT1G68630, SRO3, MSRB8, VIP5, AT2G05500, AT1G79480, AT4G31248, AT3G15430, AT2G39650, AT5G35605, ARI13, AT1G14330, AT4G13720, APR2, PEN3, PCFS4,
AT3G50230, MYB111, RGF3, AT5G42660, AT1G63480, AT2G24735, AT5G22100, CW9, XTH8, RHB1A, AT4G28100, CYCD6;1, AT5G35970, RD22, AT5G44500, AT1G06149, TPI, UMAMIT42, MIR159a, UBC1, PUR2, AT2G34360, ATX1, DEK1, AT5G13760,
AT2G16670, AT2G14440, ACS, AGL24, AT5G42232, AT1G78850, AT5G60548, AT2G22900, AT3G20620, EXPA9, ERF73, AT5G28288, AT1G55964, AT1G12000, AT5G20580, CXE5, AT1G78480, AT5G57080, AT2G25300, QRT3, UBC27, AT1G18660, AT5G60460, AAPT2, AT3G26880,
AT4G31408, UBC9, AT1G35330, AT3G05675, AT5G05330, HINT 2, AT5G41540, AT5G66607, NTL, tny, AT3G59620, UGT78D3, AT2G29065, AT2G21640, XPO1B, AT2G22790, AT1G01080, ADT2, AT5G55010, AT3G30214, AT3G58440, NAF1, ARF10, CHR34, AT4G13918,
AT5G04550, CYP711A1, SDR2, AT1G61165, AT3G06840, AT3G61898, AT1G43895, AT4G36010, CYT1, SBT4.12, AT3G50200, ABA4, AT4G31000, AT5G60590, GSH2, AT2G31140, ROP9, PPa2, AT1G60590, AT1G23450, AT1G28580, AT1G22140, AT4G06553, AT5G55210, AT3G21330,
AT3G12950, AT4G19760, CYP51G1, AT5G14720, GT-1, AGB1, BON3, AT1G48970, HMA4, AT3G54750, AT3G28918, NAC3, AT5G05530, BPM3, ArRABA1h, AT4G12360, AT5G25170, AT2G07280, AT3G07380, MAPKKK6, AT1G32928, ABCI20, AT4G29020, AT1G11090, GA20OX3,
BPEp, GSR2, AT5G22810, AT1G44920, AT2G05985, AT5G21940, AT3G42390, AT1G75770, DAD2, AT2G43445, BGLU32, AT2G16200, AT3G48510, AT5G58120, AT2G44130, AT2G24750, TCH4, SEP3, LOX3, GRXC1, BOP2, AT5G58610, NHX1, MYB11, AT3G43715,
AT2G13630, AT5G24620, AT5G45950, MIR319c, emb2458, SUE4, AT2G33490, AT2G32880, AT3G28820, RTE1, AT3G14580, AT5G50990, AT1G33785, AT5G17900, AT1G17780, AT3G43500, AT1G79070, NF-YA3, AT5G60610, AT5G01800, BR6OX2, AT1G68570, AT3G06660, SYP41, ARAC5,
AT5G45700, MBD13, AT1G63510, SHB, AARE, AT2G11135, AT4G27250, AT5G08440, emb2731, AT2G39240, AT2G21920, WRKY8, AT2G25790, AT5G28850, AT5G45230, AT3G28270, LCR35, AT4G22212, TBL19, AT4G06595, PBRP, AT5G16070, DOF2.4, TOC64-V, AT4G13615,
LCR82, PDIL5-3, AT3G16220, AT1G03370, CSLA02, UCN, AT4G13710, AT2G18780, AT3G52250, AT1G02180, AT4G06537, AT1G79420, AT1G37090, AT5G03430, AT2G14510, AT2G23450, AT4G16580, AT1G62320, EMB2799, CDKC;1, BAG1, AT4G30670, OFP16, LCR11, AT2G27935,
AtMT4b, AT3G63050, AT2G01900, AT3G01350, AT2G05340, AT3G43352, CML11, AT5G46680, AT3G47120, AT3G10260, PR-1-LIKE, AT1G79120, AT3G25233, ARR15, AT4G08054, RING, ARLA1C, AT2G12646, AT3G62560, AT1G36622, ARFB1A, AT2G19940, AT2G22160, AT5G41050, AT1G49580,
AT4G30410, AT5G65676, AT2G11522, AT4G27640, AT3G07540, AT5G14230, AT5G50220, AT1G36250, AT4G17765, MIR395e, GUS2, AT1G47765, AT1G72120, FTSZ2-2, CUC3, MEE47, RH39, AT3G11000, ATS1, AT5G24220, COP1, TIR1, AT4G38760, AT5G11760, UMAMIT29,
AT4G33290, RRP45a, GRP3S, AT2G04036, AT3G06480, AT5G36275, PA200, AT1G22330, AT1G13240, GSL09, AT2G15710, AT1G11112, AT1G35510, AT2G34190, AT5G61120, UKL3, BGAL3, UKL2, AT2G10620, AT4G11400, AT3G52055, CPR1, AT1G23030, MYB102, WRKY74,
AT4G22310, AT3G20557, KRP2, AT3G16960, AT5G46295, AT3G22133, AT1G43770, KAS III, AT3G48480, AT5G52850, TMN1, PDF2.5, AT4G23340, AT5G53486, AT4G29570, AT2G13690, IBR5, LPA19, SHV3, CPK1, AT4G19740, AT4G21020, CIPK22, AT4G26675, AT4G16100,
AT1G09932, AT5G60142, AT1G77145, AT1G33550, UMAMIT15, AT1G33030, AT5G60470, AT5G65340, AT2G17860, XIG, ASN3, LAC7, AT4G21437, AT3G22220, AT3G23600, AT5G52760, SAP, AT4G38860, AT2G26470, MIR166f, AT2G16190, AT1G54010, AT3G11120, HB1, EMB3006,
PTB3, KCS8, AT1G16940, CPK28, MYB60, AT2G16881, SDD1, AT4G04960, AT1G02660, AT2G06090, AT3G27570, TRFL10, AT3G28243, AT4G12950, AT5G63640, AT1G05280, emb2411, AT3G25495, AT5G35995, AT5G57655, CNGC13, NHO1, AT4G34090, AT5G56990, PMD2,
AT3G49340, AT5G08230, AT4G34140, AT3G04250, AT5G51055, AT2G03110, BSL2, AT5G65250, MEE62, AT4G16360, LpxD2, AT3G57950, AT1G48890, CRB, AT3G26820, AT3G31370, NGA3, AT4G04630, DRT102, AT4G00530, AT3G62336, AT3G28010, BNQ2, AT4G31100, EIF4A1,
AT4G10895, AT1G75295, AT3G48205, TBL33, UBP14, AT1G76580, AT2G30115, AT3G43220, TBL2, AT1G02380, AT1G12330, CBL10, MAKR3, AT3G15380, AT3G12545, ROS4, AT1G51520, scpl22, HEI10, AT4G25070, AT1G79030, UNE12, AGF2, AT3G11560, MSR2,
YUC9, AT1G19500, IPS1, IMPA-4, AT1G64290, AT3G22800, RUB3, ESR1, PLC1, AT3G31320, AT1G61095, AT5G14580, AT1G29715, AT5G41060, FD, PGSIP4, SPH1, AT5G18990, AT4G01985, AT3G18580, AT3G61660, AT5G56590, AT5G39770, AT1G51570, ARI8,
AT4G14200, AT5G35200, AT1G14820, TRM25, AT5G48465, AT2G25430, EMB2763, AT1G44542, AT5G16700, AT5G24580, AT4G38215, MHK, AT5G66770, PMT1, AT2G33360, AT3G13650, AT1G22290, ANTR2, AT5G16450, AT5G17847, AT3G49142, AT5G27606, AT1G30320, MYB40, AT5G26280,
AT5G40250, AT4G11160, AT1G26940, AT3G50123, HO2, RAV1, AT4G31640, AT5G44520, AT5G28637, NAC062, AT1G32250, AT1G24735, AT2G14843, CNX5, AT1G22060, AT5G13140, AT2G16015, AT2G07520, AT2G25320, CBF2, AT1G76440, AT5G38100, AT1G06470, AT3G28958, AT4G23730,
AT2G16810, AT1G19600, AT1G22160, AT4G34400, EDA36, AT3G29036, AT1G56090, CYCD3;2, AT5G45180, VPS24.2, MYB3R2, AT2G06930, GLX2-1, AT5G55565, AT4G22758, AT1G47530, RGF5, AT2G04675, MIR824, CYP97B3, AT3G24230, AT5G51250, AT1G59550, AT5G46013, AT4G22740,
AT5G35935, AT2G33520, AT5G56260, FRD3, AT5G01910, AT3G44430, AT1G22065, LOX1, CHLI1, AT5G57123, AT4G06612, AT2G30460, AT4G18950, AT3G61670, AT5G18900, AT4G08645, IDL5, AT5G42760, DMS11, SP1L3, AT2G45360, AT1G76770, AT5G17080, AT1G29100, AT1G54200,
DELTA-VPE, AT5G45690, FTSZ2-1, AT3G24535, AT3G42220, AT5G66820, AT5G02920, AT5G44065, AT5G37160, AT5G15940, AT3G14820, CYP71B21, AT3G60935, AT1G30090, UBC30, AT4G28400, PLT2, AT5G53790, AT5G41110, OLEO3, AT3G44704, AT1G47790, AT5G62260, KNATM, AT4G30470,
AT5G52030, AT3G61920, AT1G26850, HKL3, AT2G31490, AT5G19750, AT1G67105, AT5G20030, AT4G09580, D-CDES, AT1G20823, AT1G28070, AT1G52950, AT2G10260, AT4G14819, AT3G02740, PSK6, DAF1, AT3G23480, IQD5, AT2G24513, AT5G65860, AFP3, AT1G72760, AT3G51070,
AT3G53668, A/N-InvC, MIF3, AT5G44940, CYP71A21, AT2G13750, AT1G04330, AT2G19310, NRPB8B, DEG6, AT5G18490, ENODL10, AT2G30740, STY2, MIR393a, AT5G26620, AT2G16592, AT5G61445, AT2G22807, AT1G23440, RBL, HB16, ZFP8, AT1G61620, GONST3,
AT4G30760, CAB2, AT3G60490, AT1G05785, AT3G45630, LAG1, AT5G66658, CID10, AT5G43196, ABCI10, AT5G14410, POP4, PETC, AT4G29360, AT3G55420, AT2G19460, WRKY57, AT1G80640, ATPK7, AT2G02610, AT2G29040, UBQ1, PLDGAMMA1, GXMT1, ABCB9,
MYB81, CKX7, MBD11, AT5G52145, AT5G14360, LCR63, AT1G55615, AT5G51770, AT2G34140, AT1G55680, AT4G20190, AT2G12450, MYB41, AT4G08530, PPI2, AT3G21140, AT3G09850, AT5G28894, AT4G13590, AT2G23672, AT4G12140, AT4G14305, AT5G54210, AT1G63730, NAC044,
AT3G29120, AT4G08151, mMDH2, AT5G67090, PAP26, AT3G59320, OBP1, AT3G53890, AT1G48220, J2, AT3G53950, AT3G15518, AT5G24940, HAT3.1, CESA9, FAF2, AT1G26761, VTC2, UBC2, AT5G11770, AT1G63100, MIR857, AT4G16720, AT3G13820, AT4G16008,
MDAR4, AT5G59385, AT5G15040, Cpn60beta3, AT3G51580, AT5G10580, AT3G60040, AT2G18180, AT1G26800, AT3G55930, UNE10, AT1G11730, WRKY53, AT1G15757, AT1G16750, AT1G24010, ACO3, AT1G26660, AT5G23760, AT2G26692, AT3G32980, AT4G07760, AT1G62120, AT5G35334, PPa1,
AT5G10560, AT1G29560, AT1G33835, ATLP-1, ATSK12, BIP2, MIR842, AT4G04745, AT3G21965, AT2G36370, AT5G32616, AT3G43402, AT2G22180, AT5G24260, AT2G04650, AT1G21300, AT2G41130, AT4G26020, AT4G01960, AT3G44171, AT3G21570, ARG1, AT1G22410, TOPP6, AT3G54390,
AT3G30745, SRF7, MRL1, AT4G10810, AT2G39860, TGA1, AT2G43500, AT2G21680, ARF2, AT1G16630, AT2G34238, AT5G07590, AT1G31175, AT1G67190, SPS2F, LCR19, AT4G08340, AT4G27340, AT4G21903, ML5, AT2G27310, AT2G28480, AT2G01050, MVD1, AT3G29080,
AT1G42650, AT3G20380, AT2G41810, SEC, AT3G61270, AT1G60010, CZF1, MSRB9, AT1G52211, AT3G60910, AT4G39345, AT4G30400, WRKY61, AT2G21905, RPL5B, AT3G26350, AT5G39581, AT3G06760, AT1G36510, AT3G02610, AT3G50651, AT4G26701, AT4G34065, AT3G30220, RGTA2,
AT3G58080, RCI3, SK20, AT5G13590, AT2G11830, ASG1, AT1G14686, TRM11, AT1G25570, AT2G32280, AT5G04610, CRF4, PKT3, AT3G09505, AT1G26190, AT1G20875, AT3G42320, AT2G11345, ADF5, AT1G15160, 4CL8, PP2-A1, SHP1, RPS6, ATBFRUCT1,
AT1G33475, AT1G75050, RanBPM, AT5G29975, AAC1, VAG2, AT2G11880, TET12, AT5G38230, AT5G35603, AT2G41835, AT2G13660, UBC10, AT1G05730, SHI, AT2G27780, AT1G65190, AT2G34590, AT2G07687, EXO70F1, AT3G61330, AT1G66060, LCR, PPa3, AT2G40050,
COBL2, AT4G14920, AT5G67290, TEJ, AT3G04050, AGL17, AT2G07790, AT1G44608, IRE1-1, AR401, AT5G39785, AT4G27900, AT3G29830, AT3G28690, AT5G45350, AT1G45231, AT5G63040, AT1G50450, CHX9, AT3G48440, AT5G13181, GATA4, AT2G20625, ARF17, ACBP1,
AT5G15802, AT1G21990, BG_PPAP, AT5G09461, AT1G55650, GATA6, AT4G36925, MIR169n, AHL19, A/N-InvD, AT4G29200, NRPD4, AT1G77280, AT3G09975, ABCG13, AT5G33410, ILA, AT2G27790, PRK6, AT3G27540, AT5G12050, AT5G41100, AGL16, MYB70, AT1G13635,
AT5G28210, LSH3, MIRO1, AT4G25885, AT1G59850, AT5G61140, AT1G07580, AT5G14090, PROPEP5, AT5G22791, AT4G07950, RAD51C, AT4G13442, AT1G72960, AT1G70885, AT5G42560, AT3G16820, AT3G45775, AT5G14940, AR791, 5PTASE11, AT1G58420, AT2G01080, AT1G61850, AT5G66817,
AT4G20730, AT2G11040, AT3G14431, AT1G31940, AT1G20790, AT1G47465, AT2G31800, AT2G31110, AT2G26050, AtVEX1, PMDH1, PnsB5, AT3G63230, AT4G09340, AT5G48800, MSS3, AT2G31930, AT4G25980, AT3G18470, AT3G04960, AT4G17150, AT1G28120, SDN2, AT1G10020, CW7,
AT5G15670, HSI2, AT3G03880, AT5G13620, HSFB4, AT5G13100, CLE42, AT5G25240, AT2G34000, FIM1, AT3G29255, AT1G68350, AGO9, AT2G09890, ST4C, AT5G44390, AT3G50640, ERD4, MGT5, TOC132, AT5G01350, AT3G11320, WRI1, AT3G54570, ILR1,
AT3G44970, AT1G06890, AT2G40925, PTAC14, RSZ22, MBF1C, AT3G28685, AT1G14755, AT3G29792, AT1G29010, AT1G69140, AT1G66650, AT5G46595, AT4G11410, AT5G41710, p24delta5, AT5G40800, PP2-A7, AT1G53660, PHT1;5, TRFL5, ACT8, AT3G25573, AT1G11660, AT2G21130,
MYB52, AT1G64380, AT4G19110, AT1G58122, AGL15, LEW3, AT3G54940, AT5G65687, ZAT6, AT1G28305, AT1G16660, AT2G20835, AT3G07950, PEPKR2, AT3G43623, DiT1, UVH6, AT5G37330, AT5G16120, AT5G55100, AT1G27640, AT2G32415, AT3G32475, AT4G19380, SINAT2,
PLP8, AT1G80450, AT1G12830, AT3G13610, AT4G08039, HB22, ABCC4, AT3G15578, AT5G53150, AT5G38790, AT2G34740, AT2G33170, ACT11, AT5G21280, AT1G16022, ABCB1, AT2G05270, SMAP2, AT1G31935, AP1, AT2G15360, AT1G76400, AT2G12540, AT3G27400, AT2G27940,
TPLATE, PMT6, AT3G05770, AT5G05570, IAA1, SPL12, AT2G37160, AT2G15500, AT1G13670, AT4G01130, AT4G03364, LCR33, Iqd4, AT5G39870, APL3, AT2G36355, CDPK19, AT4G08593, AT4G07390, RBP47B, AT1G57670, AT4G01975, AT2G35840, AT3G02060, AT5G43570,
AT2G37540, AT4G34220, AT1G35365, AT1G43897, TK1b, AT4G09644, CER3, MAKR4, AT5G46120, AT2G24360, AT3G41761, AT2G11010, AT1G69430, AT4G02180, FAS1, AT2G43090, POR C, AT2G16955, AT1G51720, PUX4, AT2G15345, AT4G16380, AT1G21065, AT5G27800, AT1G07480,
AT1G54220, AT5G36260, AT1G45120, AT5G43200, AT1G57835, AT4G38825, AT2G18690, TTN8, AT3G51950, PKS1, AT4G29520, AT5G64343, AT3G62200, AT1G70185, AT3G62920, AT5G07490, AT5G22620, AT2G24040, AT1G26330, HSL2, AT3G46250, CLE16, AT2G18090, AT1G61390, PUB43,
NAC045, TRX z, IQD22, NFU3, AT1G73430, PDS3, AT2G40480, AT1G76728, AT3G32910, AT3G15470, QS, PUB23, PDK, AT1G48598, AT4G32050, CIP111, GLIP5, AT1G47405, CIPK26, AT5G13090, PRP39-2, AT1G67240, AT4G36791, TPS10, CDL1,
AT1G69680, HMGB5, ITPK1, AT1G13830, AT4G11290, FPA, AT5G14500, AIR9, AT4G13990, AT1G68330, AT5G53930, AT4G03020, AT1G74205, AT5G35470, AT1G44150, IQD14, GRF9, AT4G17585, CDS4, AT1G44075, AT4G00872, AT1G29650, M17, AT1G03210, AT5G44582,
SEX1, ADR1-L2, AT5G51260, AT2G32060, ADS2, AT4G34760, RALFL13, AT3G42140, BGAL4, AT2G19090, AT4G12370, AT3G51320, AT1G36732, ABCB2, AT1G76590, XERICO, SFGH, AT3G27886, REV7, AT5G61190, AT1G28400, AT5G38285, AT2G23940, AT5G47610, AT5G36223,
AT1G06137, ANAC026, GRX4, RNEE/G, AT1G62790, AT3G23700, AT1G18030, AT1G22560, AT1G72340, UBC6, AT5G43800, AT1G29030, AT5G19070, TRM9, AT5G10130, AT2G39782, AT5G48750, AT2G14730, CVL1, WIH1, AT5G35926, AT5G42930, AT4G22120, AT3G17570, AT1G34110,
AT3G02010, AT1G12440, MUG1, AT3G13672, AGL104, NAC095, BZIP9, AT1G70480, AT4G24610, AT1G26620, AT5G52020, SMAP1, AT1G27820, AT5G28785, AT2G10300, AT3G48550, EXPA4, AT1G20240, SKIP5, NF-YC7, AT1G57810, ATWHY2, AT2G02023, GSTU20, ATK4,
HB21, AT1G69790, CORI3, BRL2, AT5G03990, AT4G15715, XRN4, POP2, AT1G23130, AT1G78280, AT1G04990, AT1G05070, AT5G60330, LCR27, AT3G11280, AT5G62820, PP2-A6, AT5G55893, JMJ14, ROL5, NUDX27, VEP1, AT1G02490, AT5G28010, KCS10,
AT5G05020, AT2G47570, AT2G14700, AT5G62080, AT3G56890, SON1, AT1G43715, RRF, AT1G67310, AT3G30393, AT4G16790, AT3G57310, AT1G09195, KAK, AT5G12910, TRO, AT4G27350, ASD2, FBP, LARP6c, RABG3d, AT1G63870, AT3G51632, PUP3, AT4G15680,
AT3G51140, PUP5, AT1G49990, AT5G62620, NADP-ME3, SEC3B, AGL71, AT2G48080, AT2G01220, AT2G42730, AT2G19400, PUB38, AT1G04555, AT1G36200, AT2G41445, AT4G14470, AT4G39780, AT5G24165, PP2-B6, AT3G28155, MSRA5, PYL12, AT4G00955, AT5G08505, AT5G06685,
TRFL1, AT3G56370, AT5G60430, AT5G02021, AT4G23380, GRX480, AT4G22280, XTH30, PEPC1, AT3G02300, AT3G62960, AT4G15620, AT5G42405, AFO, AHL18, AT5G23405, AT5G22070, AT1G07440, AT3G29520, HDG8, AT5G63060, AT4G02450, AT5G05720, DBE1, AT1G24030,
AT1G78450, AT1G61600, PRAF1, AT5G35339, AT3G22870, MYC2, AT4G36945, AT3G22550, BRCA1, AT4G14780, AT4G32510, RABA5E, AT3G16350, AT3G03580, AFP1, AT2G21655, AT4G33830, HIS4, AT1G16680, AT1G07850, AUD1, BEH3, AT2G16000, ChiC, SUC2,
AT4G17310, TMM, AT5G25415, AT3G02070, AT4G14615, AT1G14930, SPP2, ROXY1, AT4G17700, AT3G30843, AT2G32240, mtLPD2, AATP1, AT1G62170, AT1G36980, AT3G07250, AT4G03010, MSP2, LOG6, PP2-B11, AT4G31351, AT1G27752, AT3G49150, AT1G45150, AT3G61962,
AT5G62610, AT2G36470, ACHT3, AT5G60945, TRA2, ARF1, PA2, AT1G36960, TKPR2, AT3G43890, FLA13, CYP77B1, AT4G11030, AL6, SMU1, AT1G61542, AT1G80610, KNAT5, AT4G06529, CBL2, AT5G49850, FUT2, AT4G06750, AT4G02100, EDA6,
AT2G14900, AT1G73580, AT4G36750, AT5G23110, AT4G33170, AT5G48200, AT3G30831, AT3G23325, SCRL2, AT3G10130, NIP3;1, AT1G71460, AT4G06565, AT5G43403, DRD1, AT4G39985, AT5G33399, AT3G45180, GRP5, AT2G07150, AT2G24140, LBD38, AT2G34020, MYB77, RALFL22,
iqd32, KUP3, AT1G15090, KP1, FY, SDG38, AT2G48075, AT3G63460, AT3G19890, AT3G07890, WIP1, AT5G55550, AT1G22870, AT3G48230, NIK1, AT2G42520, AGL103, AT1G27050, AT2G24060, AT1G68140, ATH13, AT2G38830, AT3G21480, CYCT1;1, AT3G26610,
AT5G01260, MLP329, AT5G20181, AT5G65760, PTAC9, AT3G19200, GSTU3, GPAT4, AT5G35657, AOR, GulLO2, AT5G62710, AS1, AT3G29440, SFP1, HCHIB, AT1G28510, AT1G65750, CAM5, MIR160b, SSI2, AT5G03310, AT4G32295, AT1G35270, AT1G61795,
AT5G33200, AT4G02425, AT4G21605, AT3G63020, AT4G20430, MYB79, AT2G07505, AT3G27410, AT1G63950, AT5G49380, ACD6, AT5G37440, HDG1, AT1G77800, IDD11, AT5G55380, CYP71B20, COPT6, CYP88A3, ARR9, AT5G26710, SGT1B, XBCP3, AT4G29980, YAB3,
AT5G49640, AT5G32440, AT1G19880, AT2G35260, SYP52, AT3G53010, AT3G24542, AT5G52740, AT5G65220, sks5, HXK3, AT4G29000, AT5G03140, HDG11, AT2G24390, AT3G29185, TPS04, AT3G45480, PCS1, AT1G48210, APEM9, AT1G08315, AT1G06070, AT1G72180, AT5G50340,
AT5G56040, AT5G05830, AT1G29310, AT3G25400, BLH2, AT3G31460, AT5G20600, ANNAT1, AT2G18630, CYC1BAT, AT3G61930, OXS2, DRP5A, AT1G63830, AT3G15300, GLC, RSR4, AT5G64401, AT5G18090, AT2G16940, CA2, AT1G03920, AT4G12580, AT5G38975, DRT101,
SWEET13, AT1G76910, AT1G72430, AT3G14120, AT3G50665, AT5G12450, MBR1, RHD3, UGT74F1, WHY3, LCR30, AT4G12830, AT5G50915, AT1G17200, MAP70-1, AT1G34010, AT2G03822, AT5G49700, AT4G15270, AT4G33760, MLO9, MBD9, AT4G13200, BBD1, FMO GS-OX4,
PHR1, AT2G38410, AT1G67420, PC1, AT4G09930, AT3G10760, TRH1, AT5G18320, AT5G35130, ATB BETA, NPH3, ZFP3, AT3G55640, emb1507, AT3G20705, AT5G35525, TBL28, AT3G44940, AT3G04550, AT2G12390, AT5G17470, AT3G46730, HWS, AT2G25360, AT5G52730,
AT1G76880, CLPB3, HSP70, NUC, AT3G55670, AT3G57958, AT5G11410, AT1G16670, CPK18, UPF3, MUM2, AT3G59765, AT2G41745, AT2G41550, AT1G17330, AT5G53420, BSK8, PHYLLO, AT1G19860, MIR165b, ABCC2, ELC-Like, UMAMIT28, AT1G70985, BAS1,
AOS, AT5G15265, AT3G16280, OPT5, MEE44, AT2G04865, AT4G14251, AT1G02360, AT2G14790, AT1G51820, AT5G27944, AT3G24130, AT1G05577, AT2G17055, AT5G36297, AT2G05600, AT1G11710, AT2G03810, AT5G47455, AT1G44790, AT1G12015, AT5G37351, NAT7, AT1G50110, AT1G18130,
AT5G04780, RFL1, BSK6, MIR405d, AT4G10480, AT3G50020, AT1G07100, DiT2.2, AT5G43830, AT4G19590, AT4G38670, AT5G01030, AT1G37162, AT1G32280, AT5G57610, MYB96, AHL20, FRK1, AT3G50337, AT1G26970, AT2G14940, AT4G21660, AT4G07720, AGL44, LON1,
UMAMIT24, AT1G22600, AT1G47740, AT1G69660, PEL1, GH3.9, AT3G17900, AT3G04990, AT3G15480, AT1G14130, ARL2, AT2G16895, GH9B6, MPK14, AT1G15190, AT2G22241, AT2G43740, DER1, AT2G13720, AIR1, AT5G04885, AT3G15740, ASPG1, SIP2;1, AT1G53980,
AT5G22470, iqd15, AT1G67060, EGL3, PLA2-ALPHA, AT4G08410, AT1G69840, PK3, AT3G50940, AT3G51710, AT5G40348, AT4G21745, AT4G17180, AT5G08695, AT5G04730, DEAR3, AT1G40089, AT1G67785, AT1G55530, AT5G28176, APS3, AT5G18065, CKL6, AT3G30718, AT5G40000,
LPP2, TPS5, ATL4, GR1, CYP718, AT5G11220, NAC071, CYP705A25, ACP5, ABCG34, AGO1, AT2G02835, PMAT1, EXO70A1, AT4G22990, AT5G37240, AT1G47317, AT3G49950, ASPGA1, AT4G24910, AT3G53250, ADA2A, AT3G29797, AT5G42250, HXK1,
AT3G57400, ZIF1, AT4G13100, WRKY20, HUA2, AT4G37030, CID12, AT1G04000, AT2G13851, HST, MIR395d, AT4G39753, TMT1, CASP3, AT1G50325, SCRL19, AT5G03510, AT2G26730, AT1G06980, LTI30, AT4G27595, COB, AT3G24420, AT4G00585, NEK3,
AT1G34405, AT4G17780, AT2G03790, AT2G34655, AT4G22165, AT2G19540, VPS28-1, MSBP1, EDA18, AT2G32487, SAD2, AT1G31910, AT2G31345, MYB95, emb2410, GLT1, AT5G49015, AT2G15240, AT1G09410, EMB2756, RS2Z33, AT1G11925, AT2G24696, KCS20, AT2G13840,
AT1G76405, SNOR77, AT1G12620, NAI1, AT5G19315, PUB13, AT1G66852, AT1G72880, AT5G62150, AT4G38780, AUL1, EMF1, AT1G29080, MUG8, AT4G02690, AT1G19620, AT4G29090, LCR6, AT3G12915, AT5G19090, AT1G62420, AT1G34095, AT1G02290, NAT8, AT5G34560,
TRM19, IP5PI, AT1G27135, PAT1, AT3G20200, AT1G78010, ARK2, scpl20, FMO GS-OX5, ST2A, AT5G13770, AT2G14420, AT4G02465, AT5G26190, AT1G41825, AT1G31370, SDG37, AT4G16330, AT5G66930, KUP9, AT3G05220, XTH7, GLK2, MIR319b, APM1,
AT3G28260, CHX12, NET2D, AT3G44590, AT5G18840, AT2G18070, AT3G50520, NGA1, AT2G14370, VIIIA, AT1G33055, AT1G43040, AT5G63220, AT2G10990, AT3G49810, ABCG1, AT1G77810, AT2G16019, SULTR1;1, CHR18, PRMT6, AT3G46480, CWLP, AT4G02310, EXPA22,
AUG4, AT2G05570, ASL1, AT2G33010, AT2G23790, AT4G19950, AT1G58037, ATCRT1, AT3G16530, AT4G01990, AT4G33740, BZIP60, HVA22A, AT3G49832, UNE9, AT1G70518, AT2G01210, AT5G41640, AT3G13910, AT4G25710, FBH3, CYP72A14, WRKY64, NF-YA2, AT5G51110,
CLC-B, AT3G22968, AT2G14910, AT1G50954, AT2G26440, AT3G06180, ARV2, MIR166a, AT4G32475, UMAMIT1, PIRL3, DRB3, IMB1, AT3G11860, AT1G23350, AT4G38200, RANGAP2, AT5G40690, DDF1, AT3G53380, AT2G30480, RLP29, AT2G22200, AT5G07322, AT2G24700,
AT5G26100, AT4G29710, AT2G20100, EMB3108, AT5G16520, PUB29, AT1G54070, DD11, AT5G07170, IQD23, AT2G30942, PP2-A2, COAD, AT1G34420, AT3G45230, SYTA, AT2G22930, AT2G13280, KING1, AT3G12840, AT4G23530, AT5G20950, AT3G27800, AT5G11020, AT3G02620,
AT1G06020, PAP10, AT2G26210, AT4G10140, AT2G05760, HAT2, AT2G26230, AT5G26220, AT2G19210, AT1G03590, PDIL1-5, AT5G07980, AT4G16870, RLP7, AT3G43670, ddf2, AT1G50760, FBR12, AT1G77150, AT3G54680, AT1G48422, AT5G01090, AT1G78880, AT5G08220, AT4G14301,
AT2G31480, AT4G18380, AT1G31485, AT5G20460, AT1G73110, TH8, AT3G61420, AT1G27300, ATK5, AT1G21327, XPB1, AT1G63490, RRS1, AT2G04037, COPT3, INH3, AT2G22070, TUBG1, AT2G07180, AT3G20260, MAC3A, AT3G26539, PCN, NAKR1, BETAG4,
AT1G15130, AT1G54775, AT3G17261, AT2G11626, HDG4, AT5G11660, AT2G04070, AT1G49050, AT1G43387, AGL52, RIC2, CNGC3, CSDP1, AT4G00250, AT3G05975, AT1G58130, SWN, RWA1, AGL23, AT1G70360, AT2G39210, AT3G29130, AT4G16090, AT5G50070, AT5G55830,
AT3G11673, AT5G25530, AT4G03635, JAL34, AT1G70380, AT1G61300, AT3G03920, CIPK21, AT5G53730, AT1G64610, SK21, AT4G35940, AT4G05060, NRS/ER, GAUT11, AT5G21110, AT1G66210, AT1G12990, PCME, AT1G53620, YAB2, NAC046, AT3G16560, AT1G36035, AT1G32460
